# HS3ST3B1

Organism: Homo sapiens
Source: miEAA, miRTarBase mature

microRNAs (14):
- hsa-miR-132-3p
- hsa-miR-192-5p
- hsa-miR-21-5p
- hsa-miR-212-3p
- hsa-miR-335-3p
- hsa-miR-4477a
- hsa-miR-452-3p
- hsa-miR-4704-3p
- hsa-miR-485-3p
- hsa-miR-539-3p
- hsa-miR-548ao-5p
- hsa-miR-548ax
- hsa-miR-5585-5p
- hsa-miR-627-3p
